GO term: fatty-acyl-CoA transport
Species: Aspergillus nidulans FGSC A4
Database: Gene Ontology annotations
Description: The directed movement of fatty acyl coenzyme A into, out of or within a cell, or between cells, by means of some agent such as a transporter or pore. Fatty acyl coenzyme A is an acyl group linked to 3'-phosphoadenosine-(5')diphospho(4')pantatheine (coenzyme A).
Identifier: GO:0015916
Synonyms: fatty acyl CoA transport; fatty acyl coenzyme A transport; fatty acyl-CoA transport
Parent terms: is a organophosphate ester transport; is a nucleobase-containing compound transport; is a thioester transport
Child terms with annotated genes: acetyl-CoA transport (1)
Aspect: biological process
Evidence codes: IEA electronic annotation

Genes annotated directly (2):
- ANIA_08280 (medium-chain fatty acid-CoA ligase faaB): involved in, IEA
- pxa1 (putative peroxisomal ABC transporter (PXA1)): involved in, IEA

Further genes annotated to more specific terms (1):
ANIA_04836
